GO term: L-tyrosine biosynthetic process
Species: Escherichia coli K-12
Database: Gene Ontology annotations
Description: The chemical reactions and pathways resulting in the formation of tyrosine, an aromatic amino acid, 2-amino-3-(4-hydroxyphenyl)propanoic acid.
Identifier: GO:0006571
Synonyms: tyrosine anabolism; tyrosine biosynthesis; tyrosine formation; tyrosine synthesis
Parent terms: is a aromatic amino acid biosynthetic process; is a erythrose 4-phosphate/phosphoenolpyruvate family amino acid biosynthetic process
Aspect: biological process
Evidence codes: IBA biological aspect of ancestor; IDA direct assay; IEA electronic annotation; IMP mutant phenotype

Genes annotated directly (3):
- pheA (fused chorismate mutase/prephenate dehydratase): acts upstream of or within, IMP PMID:7030214
- tyrA (fused chorismate mutase/prephenate dehydrogenase): acts upstream of or within, IDA PMID:7044424 | involved in, IEA; IBA
- tyrB (tyrosine aminotransferase): involved in, IEA
